phosphate-containing compound metabolic process
Rattus norvegicus, Gene Ontology annotations

The chemical reactions and pathways involving the phosphate group, the anion or salt of any phosphoric acid.

Identifier: GO:0006796
Synonyms: phosphate metabolism
Parent terms: is a metabolic process
Child terms with annotated genes: phosphorylation (124); dephosphorylation (61)
Aspect: biological process
Evidence codes: IEA electronic annotation; ISO sequence orthology; ISS sequence or structural similarity

Genes annotated directly (8):
- Enpp1 (ectonucleotide pyrophosphatase/phosphodiesterase 1): involved in, ISO
- Enpp3 (ectonucleotide pyrophosphatase/phosphodiesterase 3): involved in, ISO
- Epm2a (EPM2A glucan phosphatase, laforin): involved in, IEA
- Impa1 (inositol monophosphatase 1): involved in, ISO
- Lhpp (phospholysine phosphohistidine inorganic pyrophosphate phosphatase): involved in, ISS; ISO
- Ppa1 (inorganic pyrophosphatase 1): involved in, IEA
- Ppa2 (inorganic pyrophosphatase 2): involved in, IEA
- Tgfb1 (transforming growth factor, beta 1): involved in, ISS; IEA; ISO

Further genes annotated to more specific terms (181):
Mark3, Plppr4, Dusp1, Limd1, Dgka, Tnk2, Plpp4, Ilf3, Dgkz, Prkcd, Inpp4b, Hk1, Stk39, Inpp5f, Inpp5a, Gnptab, Cdc42bpa, Inpp5d, Fcsk, Camkk2, Gck, Synj2, Pip4p2, Alpi, Inppl1,
Ppp2r2a, Insrr, Stk11, Fig4, Ppp3ca, Stk17b, Fggy, Plpp3, Pomk, Dusp29, Jak2, Ywhaz, Mapk15, Dgkb, Rbks, Cdk10, Inpp5b, Map3k12, Inpp5j, Ppp1r12a, Akt1, Grm5, Mark2, Eif2ak1, Pten,
Synj1, Ptpn2, Bpnt1, Ppp1cc, Prrt1, Nek7, Fgfr1, Eif2ak4, Cdk5, Stk24, Thy1, Prkacb, Camk2d, Epha7, Dyrk3, Plpp6, Ptpn22, Uhmk1, Plk2, Pdk2, Camk2b, Ppp3cb, Efemp1, Syk, Dapk3,
Mark1, Acvr1c, Dgkg, Mapk8, Flt4, Ephx2, Tesk2, Pink1, Glyctk, Cdc42bpb, Ros1, Sacm1l, Ntrk2, Ocrl, Pdk1, Fer, Limk1, Inpp1, Plpp2, Tollip, Plk1, Agk, Map3k20, Wnk4, Fgr,
Pip4p1, Nuak2, Bpnt2, Mtmr4, Mtmr2, Pdp2, Map3k7, Galk2, Hkdc1, Brsk2, Igf1r, Hk2, Map4k3, Csf1r, Erbb4, Ddr1, Inpp5k, Src, Csnk1d, Sgpp1, Dusp5, Fgfr4, Prkaa1, Mapk6, Tkfc,
Galk1, Flt1, Dgke, Gsk3b, Dgki, Ptprz1, Prkaca, Hck, Snrk, Gnptg, Kdr, Mos, Dgkq, Ppm1a, Wnk1, Brsk1, Pfkfb1, Plppr2, Pdgfb, Ptprc, Plppr3, Mapk1, Impa2, Plpp1, Cilk1,
Sik1, Mtm1, Mast1, Nek6, Rps6kb1, Inpp5e, Prkd1, Mink1, Dyrk1a, Pick1, Ppp5c, Pkn2, Dgkd, Ppm1b, Stk10, Ptpn6, Mak, Mtmr1, Dgkh, Eef2k, Pdxp, Gas6, Dusp18, Mtmr7, Ntrk1,
Ulk3, Plpp5, Mtmr3, Mtmr6, Cdk1, Pck1
